Organism: Homo sapiens
Source: DisGeNET, all sources
Class: Disease or Syndrome

Score below 0.1, mostly text-mined (21):
- TNF (tumor necrosis factor)
- ANGPT1 (angiopoietin 1)
- ANGPT2 (angiopoietin 2)
- CHI3L1 (chitinase 3 like 1)
- DAXX (death domain associated protein)
- DMP1 (dentin matrix acidic phosphoprotein 1)
- HLA-DRB1 (major histocompatibility complex, class II, DR beta 1)
- IL6 (interleukin 6)
- IL10 (interleukin 10)
- ITGA2B (integrin subunit alpha 2b)
- KNG1 (kininogen 1)
- MICE (MHC class I polypeptide-related sequence E (pseudogene))
- NOS3 (nitric oxide synthase 3)
- SERPINE1 (serpin family E member 1)
- EIF2AK2 (eukaryotic translation initiation factor 2 alpha kinase 2)
- TGFB1 (transforming growth factor beta 1)
- VEGFA (vascular endothelial growth factor A)
- CD274 (CD274 molecule)
- RNPC3 (RNA binding region (RNP1, RRM) containing 3)
- RETN (resistin)
- PDCD1LG2 (programmed cell death 1 ligand 2)

Disease: Hantavirus infection in conditions classified elsewhere and of unspecified site
UMLS: C0375024
